Organism: Homo sapiens
Source: LncTarD

Positively regulated targets (1):
- TUSC2 (tumor suppressor 2, mitochondrial calcium regulator): Malignant glioma, ceRNA(miR-106b-5p), cell proliferation(-);cell migration(-);cell invasion(-); PMID 32072565

Regulator (lncRNA or gene): GAS5-AS1 (GAS5 antisense RNA 1)
